hereditary sensory neuropathy type 1D
Mus musculus, Alliance of Genome Resources disease annotations

A hereditary sensory and autonomic neuropathy type 1 characterized by adult onset of a distal axonal sensory neuropathy affecting all modalities, often associated with distal ulceration and amputation as well as hyporeflexia, although some patients may show features suggesting upper neuron involvement that has material basis in heterozygous mutation in the ATL1 gene on chromosome 14q.

Identifier: DOID:0070156
Synonyms: hereditary sensory and autonomic neuropathy type 1D; hereditary sensory and autonomic neuropathy type ID; hereditary sensory neuropathy type ID; HSAN1D; HSN1D
Parent terms: is a hereditary sensory and autonomic neuropathy type 1
Evidence codes: IEA electronic annotation

Associated genes (1):
- Atl1 (atlastin GTPase 1): implicated via orthology, IEA based on ATL1 (Hsa)
